LBX1 (Homo sapiens): relations recorded in MSigDB transcription factor motif sets

LBX1 has its expression controlled by CEBPA; FOXA1; FOXA2; FOXJ1; FOXM1; FOXO4; GATA1; GATA4; GTF3A; IL10; KAT2B; LEF1; LHX3; MAZ; MYOD1; NR3C1; ONECUT1; PAX4; POU3F1; PRRX2; REPIN1; RREB1; SREBF1; SRY; STAT5A.
LBX1 has its expression controlled by STAT6; TBP; TCF3; TFAP4; TGIF1; VSX1; ZBTB14; ZBTB18; ZEB1.